cotranslational protein targeting to membrane (GO:0006613)
Homo sapiens, miEAA, GO Annotations indirect mature

microRNAs (370):
hsa-let-7b-5p, hsa-let-7c-5p, hsa-let-7f-5p, hsa-miR-1-3p, hsa-miR-10a-3p, hsa-miR-10a-5p, hsa-miR-10b-5p, hsa-miR-1185-5p, hsa-miR-1207-3p, hsa-miR-1208, hsa-miR-1229-3p, hsa-miR-1233-5p, hsa-miR-1245b-3p, hsa-miR-1247-5p, hsa-miR-1251-3p, hsa-miR-1251-5p, hsa-miR-1253, hsa-miR-125b-2-3p, hsa-miR-1273h-5p, hsa-miR-1276, hsa-miR-128-3p, hsa-miR-1289, hsa-miR-129-5p, hsa-miR-1290, hsa-miR-1291,
hsa-miR-1297, hsa-miR-1299, hsa-miR-130a-3p, hsa-miR-130a-5p, hsa-miR-130b-3p, hsa-miR-132-3p, hsa-miR-1321, hsa-miR-1323, hsa-miR-1324, hsa-miR-133a-3p, hsa-miR-1343-3p, hsa-miR-135a-3p, hsa-miR-138-1-3p, hsa-miR-138-5p, hsa-miR-141-3p, hsa-miR-148a-3p, hsa-miR-148b-3p, hsa-miR-148b-5p, hsa-miR-149-3p, hsa-miR-149-5p, hsa-miR-152-3p, hsa-miR-153-5p, hsa-miR-155-5p, hsa-miR-15a-5p, hsa-miR-15b-5p,
hsa-miR-16-2-3p, hsa-miR-16-5p, hsa-miR-1827, hsa-miR-186-5p, hsa-miR-187-5p, hsa-miR-18a-5p, hsa-miR-18b-5p, hsa-miR-1910-3p, hsa-miR-193b-3p, hsa-miR-194-3p, hsa-miR-195-3p, hsa-miR-195-5p, hsa-miR-1976, hsa-miR-19a-3p, hsa-miR-19b-3p, hsa-miR-200a-3p, hsa-miR-20b-3p, hsa-miR-211-3p, hsa-miR-2110, hsa-miR-2115-3p, hsa-miR-2117, hsa-miR-214-5p, hsa-miR-216a-3p, hsa-miR-216b-3p, hsa-miR-216b-5p,
hsa-miR-218-5p, hsa-miR-219a-2-3p, hsa-miR-221-3p, hsa-miR-222-3p, hsa-miR-2276-5p, hsa-miR-2278, hsa-miR-23a-3p, hsa-miR-23a-5p, hsa-miR-23b-3p, hsa-miR-23b-5p, hsa-miR-23c, hsa-miR-24-3p, hsa-miR-25-3p, hsa-miR-26a-5p, hsa-miR-26b-5p, hsa-miR-27a-3p, hsa-miR-27b-3p, hsa-miR-298, hsa-miR-301a-3p, hsa-miR-301b-3p, hsa-miR-3064-3p, hsa-miR-30a-3p, hsa-miR-30a-5p, hsa-miR-30b-3p, hsa-miR-30b-5p,
hsa-miR-30c-1-3p, hsa-miR-30c-2-3p, hsa-miR-30c-5p, hsa-miR-30d-3p, hsa-miR-30d-5p, hsa-miR-30e-3p, hsa-miR-30e-5p, hsa-miR-3120-3p, hsa-miR-3122, hsa-miR-3126-5p, hsa-miR-3127-5p, hsa-miR-3129-3p, hsa-miR-3133, hsa-miR-3137, hsa-miR-3143, hsa-miR-3146, hsa-miR-3148, hsa-miR-3150b-3p, hsa-miR-3162-5p, hsa-miR-3166, hsa-miR-3167, hsa-miR-3168, hsa-miR-3170, hsa-miR-3197, hsa-miR-3198,
hsa-miR-32-5p, hsa-miR-323b-3p, hsa-miR-328-3p, hsa-miR-335-3p, hsa-miR-335-5p, hsa-miR-339-5p, hsa-miR-33a-3p, hsa-miR-33a-5p, hsa-miR-33b-5p, hsa-miR-345-5p, hsa-miR-34a-3p, hsa-miR-34a-5p, hsa-miR-34c-5p, hsa-miR-3529-3p, hsa-miR-3622a-3p, hsa-miR-3622b-3p, hsa-miR-3658, hsa-miR-3660, hsa-miR-3666, hsa-miR-3675-3p, hsa-miR-3681-3p, hsa-miR-3688-3p, hsa-miR-3689a-3p, hsa-miR-3689b-3p, hsa-miR-3689c,
hsa-miR-3714, hsa-miR-374b-3p, hsa-miR-378j, hsa-miR-383-3p, hsa-miR-3913-5p, hsa-miR-3927-3p, hsa-miR-3935, hsa-miR-3942-5p, hsa-miR-3978, hsa-miR-409-3p, hsa-miR-421, hsa-miR-423-3p, hsa-miR-423-5p, hsa-miR-424-5p, hsa-miR-4251, hsa-miR-4260, hsa-miR-4267, hsa-miR-4270, hsa-miR-4271, hsa-miR-4279, hsa-miR-4284, hsa-miR-4294, hsa-miR-4295, hsa-miR-4299, hsa-miR-4307,
hsa-miR-4309, hsa-miR-4311, hsa-miR-4316, hsa-miR-4328, hsa-miR-4330, hsa-miR-4421, hsa-miR-4433b-3p, hsa-miR-4436b-3p, hsa-miR-4441, hsa-miR-4465, hsa-miR-4468, hsa-miR-4482-3p, hsa-miR-4493, hsa-miR-449a, hsa-miR-449b-5p, hsa-miR-450a-1-3p, hsa-miR-450a-2-3p, hsa-miR-450b-5p, hsa-miR-4510, hsa-miR-4524a-5p, hsa-miR-4524b-3p, hsa-miR-4524b-5p, hsa-miR-4526, hsa-miR-4537, hsa-miR-454-3p,
hsa-miR-455-3p, hsa-miR-4632-5p, hsa-miR-4660, hsa-miR-4662a-3p, hsa-miR-4662a-5p, hsa-miR-4684-5p, hsa-miR-4686, hsa-miR-4703-5p, hsa-miR-4704-3p, hsa-miR-4719, hsa-miR-4722-3p, hsa-miR-4725-3p, hsa-miR-4728-3p, hsa-miR-4728-5p, hsa-miR-4731-3p, hsa-miR-4735-3p, hsa-miR-4739, hsa-miR-4742-5p, hsa-miR-4747-5p, hsa-miR-4753-3p, hsa-miR-4756-5p, hsa-miR-4784, hsa-miR-4801, hsa-miR-4802-3p, hsa-miR-484,
hsa-miR-488-5p, hsa-miR-495-5p, hsa-miR-497-3p, hsa-miR-497-5p, hsa-miR-503-5p, hsa-miR-5094, hsa-miR-513a-5p, hsa-miR-513b-3p, hsa-miR-513b-5p, hsa-miR-517-5p, hsa-miR-5186, hsa-miR-518a-5p, hsa-miR-5196-5p, hsa-miR-527, hsa-miR-539-5p, hsa-miR-543, hsa-miR-548ac, hsa-miR-548as-3p, hsa-miR-548bb-3p, hsa-miR-548c-3p, hsa-miR-548d-3p, hsa-miR-548h-3p, hsa-miR-548o-3p, hsa-miR-548v, hsa-miR-548z,
hsa-miR-551b-5p, hsa-miR-5571-3p, hsa-miR-5572, hsa-miR-5580-3p, hsa-miR-5583-5p, hsa-miR-5584-3p, hsa-miR-5586-3p, hsa-miR-5586-5p, hsa-miR-5589-3p, hsa-miR-564, hsa-miR-5680, hsa-miR-5692a, hsa-miR-5693, hsa-miR-5699-3p, hsa-miR-570-3p, hsa-miR-576-3p, hsa-miR-577, hsa-miR-583, hsa-miR-589-5p, hsa-miR-593-3p, hsa-miR-593-5p, hsa-miR-6124, hsa-miR-6127, hsa-miR-6128, hsa-miR-6129,
hsa-miR-6130, hsa-miR-6133, hsa-miR-615-3p, hsa-miR-619-3p, hsa-miR-628-5p, hsa-miR-633, hsa-miR-642a-3p, hsa-miR-642b-3p, hsa-miR-642b-5p, hsa-miR-646, hsa-miR-6499-3p, hsa-miR-6501-3p, hsa-miR-6504-3p, hsa-miR-6506-3p, hsa-miR-6507-5p, hsa-miR-6511a-5p, hsa-miR-6513-3p, hsa-miR-6513-5p, hsa-miR-6514-3p, hsa-miR-6514-5p, hsa-miR-6516-5p, hsa-miR-656-3p, hsa-miR-665, hsa-miR-6727-3p, hsa-miR-6731-5p,
hsa-miR-6732-3p, hsa-miR-6735-5p, hsa-miR-6736-3p, hsa-miR-6737-5p, hsa-miR-6742-3p, hsa-miR-6747-3p, hsa-miR-6754-5p, hsa-miR-6757-3p, hsa-miR-6760-5p, hsa-miR-6765-3p, hsa-miR-6765-5p, hsa-miR-6770-5p, hsa-miR-6775-3p, hsa-miR-6778-5p, hsa-miR-6779-5p, hsa-miR-6780a-5p, hsa-miR-6780b-5p, hsa-miR-6783-3p, hsa-miR-6785-5p, hsa-miR-6788-5p, hsa-miR-6799-5p, hsa-miR-6804-3p, hsa-miR-6808-5p, hsa-miR-6809-3p, hsa-miR-6811-3p,
hsa-miR-6812-5p, hsa-miR-6818-3p, hsa-miR-6819-5p, hsa-miR-6828-5p, hsa-miR-6831-5p, hsa-miR-6834-5p, hsa-miR-6835-3p, hsa-miR-6838-5p, hsa-miR-6839-5p, hsa-miR-6847-3p, hsa-miR-6851-3p, hsa-miR-6852-5p, hsa-miR-6855-5p, hsa-miR-6856-3p, hsa-miR-6869-5p, hsa-miR-6874-3p, hsa-miR-6875-5p, hsa-miR-6878-5p, hsa-miR-6879-5p, hsa-miR-6881-5p, hsa-miR-6883-5p, hsa-miR-6890-3p, hsa-miR-6893-5p, hsa-miR-6895-3p, hsa-miR-7106-5p,
hsa-miR-7159-3p, hsa-miR-759, hsa-miR-7843-5p, hsa-miR-7845-5p, hsa-miR-7977, hsa-miR-8057, hsa-miR-8062, hsa-miR-8064, hsa-miR-8085, hsa-miR-875-3p, hsa-miR-876-5p, hsa-miR-877-3p, hsa-miR-887-5p, hsa-miR-891a-3p, hsa-miR-922, hsa-miR-92a-3p, hsa-miR-92b-3p, hsa-miR-93-5p, hsa-miR-940, hsa-miR-95-5p
